Organism: Homo sapiens
Source: Orphanet rare diseases and associated genes

Associated genes (1):
- MECP2 (methyl-CpG binding protein 2): role in the phenotype, PMID:17088400

Disease: Proximal Xq28 duplication syndrome
A rare X-linked genomic disorder associated with interstitial chromosomal duplications at Xq28 encompassing the MECP2 gene. It is characterized in males by infantile onset hypotonia, severe global developmental delay, intellectual disability, progressive spasticity, seizures, gastrointestinal symptoms and recurrent respiratory infections. In females, the phenotype is more variable.
Identifier: ORPHA:1762
Parent terms: is a Partial duplication of the long arm of chromosome X syndrome; is a Multiple congenital anomalies/dysmorphic syndrome-intellectual disability; is a Genetic multiple congenital anomalies/dysmorphic syndrome-intellectual disability
